KLF10 (KLF transcription factor 10) (part 2 of 3)
Homo sapiens, TFLink, small- and large-scale evidence

Targets, continued:
PDF, DLST, FBRS, IRF9, PRPF38B, POLR2L, APOLD1, RACK1, MTCH2, BRD3, CCNK, CPTP, ZDHHC12, CASC3, EEF1G, UNC45A, STK40, SPHK1, PRKACA, CREBZF, MBD1, NUP107, RPL13, SPATS2, DENND1A,
PCM1, ACYP2, GPANK1, SHLD1, BSDC1, MROH8, GXYLT1, SFMBT1, PDCD10, SCAND3, SERP1, ZNF668, TMOD3, TIMM23, TPGS2, MCEE, SUPT16H, ATP6V1G2, NR2F6, MINK1, RPL12, PANK3, SCRIB, STMP1, GLT8D2,
MMACHC, SPA17, MRPL32, HMGB2, MTHFR, RBMXL1, NOP14, GSK3B, ANKRD36, PARK7, TTC12, ROCK2, WSB2, POLR3G, FAM182B, MOSPD3, ZNF672, NXN, MRRF, ORMDL1, STUB1, LTB4R2, MTCH1, PICALM, MTG2,
DYNC2I2, GID4, REXO5, CCSER2, DLL1, C4orf36, PPWD1, PABIR2, ZNF830, PODXL2, EMP2, SKIC2, RTL5, PPP1R8, SMG7, RAB27A, ABCF1, SDCBP2, ABLIM2, FUT8, YAF2, RGMA, RGCC, WASHC2C, CDC73,
OXNAD1, PTMS, MIGA1, SKA3, CCDC9, ATP13A3, CCDC88A, TMEM143, PLK3, PTPN21, MED29, EMC2, AGL, EIF5, ARHGAP29, LRRC59, NMNAT1, STARD7, NPTX2, CAAP1, CWC22, MLEC, TCEANC2, NAA80, RAB18,
KIAA1586, LCMT2, PDCD2, ADD1, RASSF7, TM9SF3, SPRYD4, AUTS2, RNF13, STXBP3, HACL2, TAX1BP1, LDLR, METTL1, COQ10A, ARSA, PKP4, USP54, SPG7, LYPD5, GPI, TRMT1L, HSPE1, UQCR11, CYB561D1,
TUBE1, PDGFRB, RPL3, NDUFAF1, TMEM14B, AP1S2, ZNF551, PTPN23, ZSCAN32, KCNIP2, JUN, UBL3, GSE1, ZMYM1, HSD17B4, FBXO4, TUBA1B, UXT, ANTXR2, ZNF260, RXRB, ADAT3, FBXO42, MAU2, ARHGEF12,
GIT2, PIP4P1, TK1, BTF3L4, FSTL3, POLR3D, OSBPL6, PDK4, VCL, PIERCE2, ANAPC2, SPSB3, RRP7A, POR, ADHFE1, SMIM14, TICAM2, LETMD1, MYL6B, CUEDC1, YRDC, TERF2, ZNF425, TCF12, TXNL4B,
TMEM59L, FAM114A2, CFAP61, RDH11, RPP30, OTUD1, MOSPD1, SMYD4, THAP4, TSC22D4, DENND4A, TRAPPC14, TREX1, ATP5ME, SNAPC5, SLC18B1, ANO8, SLC2A4RG, HEY2, MZT1, ELP2, RPL32, IGF2R, CRIPAK, PCK2,
DPM3, LONRF3, BTG2, OSBPL8, FADS2, CCDC97, HSPB1, SELENOO, UBE2V1, ANOS1, ZNF233, SIL1, FGGY, ZNF517, SCAMP5, FAM169A, TIPARP, TNPO3, MEN1, COQ3, TUBG1, KIF1C, ACADVL, RAB8A, NSFL1C,
CLEC2B, ZDHHC17, PIGM, RNPS1, APOC4, EPC2, GPBP1, TOR2A, MAB21L4, GOLPH3L, ATP5F1E, DNAJB6, TAFAZZIN, HS2ST1, SLC25A48, ATRN, CLP1, ZFC3H1, HMG20B, MRPL14, G3BP2, LRBA, ALDH9A1, TPX2, KIF14,
LAS1L, PHLPP1, FBXW8, S100A11, MATR3, SMIM30, PSTK, JPT2, PDK2, RPL22, YAP1, TMEM187, RMDN1, CPSF3, DLG4, CABLES2, S100A10, RAB5C, IL32, APRT, AEN, ZNF345, MTRF1L, WDFY2, CHTF18,
KPNA2, INO80B-WBP1, SETD6, TSPAN1, SMUG1, ARV1, THAP2, HACD1, RPS6KC1, PSRC1, TBX6, SDR39U1, POC1A, NDUFV1, IFT70B, CEP164, MRPS35, CCDC85A, ACTR8, DYNLL2, ZNF232, GCDH, ZNF333, OSGEP, GTF2F1,
NIBAN2, RUVBL1, ZFP36, PHKB, PDIA3, RMND1, ZNF384, ZBED4, MRPL42, NECAP2, AGFG1, INTS2, RAB3A, HYAL3, MRPL30, ZKSCAN1, CHST15, TSPAN15, GPN1, TTLL12, TMOD2, ENPP3, WDCP, NDUFC2, POLG2,
VMAC, C1orf74, RBM25, UBE2Q1, CCDC191, CPSF2, MED11, RPL15, HOXD13, GCLC, RAB42, ATPAF2, ATR, ZNHIT1, DAG1, DYNLT3, RERG, NHLRC2, PTGES3, TMEM175, DMXL2, FBXO38, SPG21, SIRT1, SLC43A1,
GNAQ, SLC25A10, SVOP, PHF7, GPR137, TFAP2C, CD2AP, TIPRL, TBCC, KDM4D, API5, TMPRSS6, UBR4, SURF4, PPP1R3C, RABGGTA, CPPED1, EIF2B4, JTB, PRPF6, CCDC14, TRAPPC11, ZBTB42, CHTOP, RPS3A,
PLS1, H2BC11, BBC3, B3GALT4, POLH, EFHC1, EGLN2, TGFB1, TMEM52, C5orf24, KPNA5, HAUS8, DCTN4, NOP10, ASH2L, PPP1R3E, ENTR1, TIMM10B, TASP1, BRI3, MYB, CCAR2, HSPH1, OTUD7B, MFN1,
AFG2B, NEK7, TTC22, NUDT6, GAA, METTL2A, CYCS, ZNF10, CBX5, MED10, ZNF839, POLR2M, BAZ2A, RITA1, FYCO1, NT5DC2, TRIM25, DUS1L, SELENOP, DUSP19, CENPM, TMEM115, LDHA, COPS6, SEPTIN1,
AMN1, SLC35A5, SUPT6H, MARCHF7, CYBC1, NOP56, INPPL1, PITRM1, ZDHHC16, PRKAB2, ARHGAP12, STX8, ABHD12, PAXBP1, BICDL1, ZNF558, ACADSB, USP8, TMEM245, PDP1, GUF1, NIPA2, PSMA5, RELCH, UXS1,
IFRD1, PRPF3, ESCO2, EI24, NHLRC1, ZNF207, MRPS26, RBM39, AGT, MAFG, PNPO, CCDC91, APOE, C12orf60, ZNF222, NR1H2, TMEM39B, MRPS27, CELF1, ZC4H2, RPL28, RAB23, ZNF408, AGTRAP, NUSAP1,
DNAAF8, TMEM254, WDR20, HEATR1, HAX1, PELO, HYOU1, PSMA6, TOMM40, ERG28, DDX21, NLE1, IPO4, IRF2, VPS16, CCN1, SBNO2, SYBU, TBC1D10B, ST7L, SHC2, FRG1, ESRRA, BCAT2, CRIM1,
NGEF, MARK2, KIAA2013, RETREG3, TST, EHBP1, AGRN, TCF25, GNL2, BBS10, BLOC1S3, NUDT7, PPM1H, NAXE, BIN3, SEC23B, SLC51B, TP53INP1, IGSF8, SLC9A1, RARA, SIX5, TOR1A, CEP126, SCLY,
BNIP3, SNX30, WNK1, SMAD6, RBM38, TNRC18, PRR11, CARNMT1, C8orf58, EBPL, HMGCL, HEXA, GAPDH, SEC16B, RPS15, RAB5A, ARID4B, SLC67A1, UBXN8, DNAL1, LRMDA, LARP7, TRAPPC6B, CAPZA1, ATRAID,
LNP1, LMO4, VPS9D1, TIMM8B, GLI1, EXOSC7, PWWP3A, NDUFS3, APPL2, SFN, PARN, BMI1, LIPT2, ESPN, ISL2, CENPH, UBB, UNK, TCAIM, FZD9, UBA1, CAMKMT, STAG2, CRLF3, NISCH,
GTF2H2C, POU6F1, MXD1, ERC1, DNAH2, QARS1, PHKA2, SDHB, IRF2BPL, DICER1, CTNNBIP1, WTIP, ABHD14A-ACY1, PRAF2, IARS1, TNS1, OSGEPL1, CDK12, SELENOI, NACA, FBXL19, SETD3, MED25, RCOR3, SRSF10,
CYP2R1, FAM76A, CAD, SPC25, ATXN2L, PLA2G12A, ZNHIT2, ZBTB37, ISYNA1, CALR3, RPS10-NUDT3, FAN1, LETM2, LEO1, CDKL3, SERBP1, PSMC1, UCKL1, RBM34, ISG15, RIOK3, COXFA4, CDC5L, PAAT, MINDY3,
TMEM123, FBXW9, ZNF189, TRUB2, ZNF383, PFDN5, LTBR, SOCS4, POMT2, HRAS, RPS28, CDC42SE2, PLEKHF2, LIN28B, ZNF781, TBC1D22A, MORC3, PIGB, BLTP1, BCL2L1, NCOA4, TMEM68, NSDHL, XXYLT1, BATF2,
SPCS1, SPRY4, HJV, SMAD3, HSD17B12, UQCRC2, ILRUN, TMPRSS9, ODC1, C22orf46P, TGDS, GALNT4, H2BC18, SMAD4, TOMM40L, VASN, CIAPIN1, DDX55, ENC1, POLE, MTERF2, CLBA1, DNAJB12, SP2, TP53BP1,
LBHD1, SUN2, RNF166, PEX2, MTA3, ZNF407, EXT1, MYOF, ZSCAN18, SNX8, MBD2, IRGQ, RC3H1, HDAC7, ZNF568, CREG1, NICN1, NGDN, SLC13A3, HIRA, BNIP1, SETDB2, ADM, CTNS, PRSS23,
TRIAP1, SHROOM1, VPS4A, CYP3A43, ARL6IP6, TTC32, TFIP11, MAP4, ZNF213, GANAB, ZFY, CORO7, ACO1, ZMYND8, UBXN6, PTPN9, AMDHD1, ANKRD33B, IRS1, KLHL24, LRRC58, STAM, RAB11FIP3, COX10, SKI,
POFUT2, ATP4A, TMEM216, CRADD, ZNF324B, SMARCD2, INSR, MRPS10, PHC2, HEBP2, CCDC137, COMMD2, PGAM1, DCAF8, CHKA, SYNGR4, PSCA, TMEM69, ARHGEF37, PRKRA, FN1, TZMP1, MAGI2, ABCC5, TSC22D2,
GTF2H1, TUBA1C, RSAD1, MAT2B, MPV17, SLC6A6, ZNF292, RPS17, RRP1, MAP2K2, CFAP36, ZBTB7B, CEP55, GTF3C1, ZNF622, IER3IP1, MRPS28, SYN3, CCDC142, CISD3, PPT2, C1orf174, ATG4B, RABGAP1, NAPA,
MYO7A, SLC35A4, LMTK2, CTCF, TNKS2, DEDD2, AP1S1, KRABD2, CHCHD5, HNRNPUL2, LMBR1, FERMT2, COIL, H1-4, TAS1R1, SSBP2, SNX7, PLBD2, MTOR, PHF5A, PLSCR1, MTHFD2L, WDR77, SRSF2, CCDC86,
NOP2, NPW, WFS1, GMCL1, CHCHD3, ZNF512, ZBTB48, DLGAP5, TRMT112, KDELR2, ZNF81, BLMH, HNRNPDL, MRFAP1L1, VPS45, PLEKHA1, SLC25A25, TRMT2A, ELOA, YWHAB, BOLA1, TTC13, SLC35E1, RBAK-RBAKDN, C11orf98,
ACTL6A, TBC1D2B, SRGAP2, PDLIM5, LAMTOR5, C2CD4A, INO80C, POLRMT, MAP1LC3B, MSH6, DDX23, LYSMD3, ATP1B1, LMBRD2, HEG1, INPP5K, SIK2, ZSCAN16, TMEM14C, PRKCE, MT2A, COX19, NDOR1, TCF7L2, TTC17,
SGO2, MEX3C, STIM2, ERLN, NOL6, DYNC1H1, SP1, FDFT1, TERT, HMOX2, GPAM, NAB2, TMEM141, RPN1, NXPH4, ADIPOR2, EFCAB11, SLC7A6OS, POFUT3, SNIP1, SHQ1, SFXN5, ABLIM1, ECD, TMBIM6,
LMNA, PSMD2, G6PC3, BCCIP, ZNF446, CLOCK, EIF2B1, MSRB2, NDC80, ARCN1, SPNS2, KCNJ11, PHF13, LRP2BP, MZT2B, LRRIQ3, ID2, PFDN2, HS3ST3A1, SIN3A, STN1, ANAPC4, HSDL2, CMAS, NADSYN1,
COX8A, TTC7A, PLXDC1, ZFYVE26, GUCY1B1, RALA, ALCAM, KLHL21, CKAP2L, PGBD1, POLD4, BTD, ZCWPW1, RNF126, TUBB4B, BIRC6, TMEM150A, MCCC1, TAPBP, BRCA1, AIG1, SMC1A, WFDC3, IGFLR1, MED30,
ASMTL, WDR12, CITED1, DPF1, HDAC8, SLU7, NUP98, TOM1L1, ATG4A, YIPF2, RPS15A, CUL4A, CYB561D2, NFE2L2, ANKRD28, ITGA7, ISG20, AGO2, PCSK5, BCL6, GTF3C5, FAM24B, PDE4DIP, ZNF404, SRSF1,
HAAO, DARS1, RBM15B, USP35, RPRD2, TMEM222, ZNF3, RTN4IP1, MKRN2OS, DUSP6, SPIN4, SEC13, LRRC23, SGPL1, NOAZFP, SH2D7, NUDT19, DHRS3, LNX1, KIF22, EXOSC10, TPMT, FKTN, RNF114, GALNT11,
ETV4, RRS1, TSN, CCNH, DBT, COL9A3, BUD13, EXOC8, MAPDA, DGCR8, EZR, FAM32A, ZNF335, PDIA5, APBA3, KIDINS220, ZNF226, TUSC2, GNAS, DPH3, ZNF609, ELK1, RESF1, AXIN1, RPL27A,
GTF2IRD1, TMBIM4, SCML1, NFIA, OGFR, SLX9, CHPF2, ARL8B, SRBD1, CAMK2N1, ZNF550, ZSWIM8, ARPC5L, SRSF4, ZMYM5, ZNF285, GAPVD1, CPS1, EARS2, SAXO1, CYB5R5, ZNF841, NOP9, GLOD4, IPO7,
PSMA3, SUV39H1, ASCC3, LINS1, CLPTM1, HEXD, EPN1, CPSF7, KYAT1, EXOSC8, GOLGA3, CLPP, SRM, NMT1, PPIA, VPS41, TRIM62, EMC3, VCPKMT, RBM18, CCDC169, NYAP1, HINT3, NCBP2, SYNCRIP,
UBE2L3, FRAT2, MRPL20, COL5A1, UBA2, FOXA1, IPO9, RBBP4, BMS1, TSPAN14, CYSTM1, ZNF621, STAG1, RAD51C, CLIC1, LAMP1, COPS8, PDS5B, INSM1, DMAC2L, SH3BGRL3, CD2BP2, ZSWIM9, TTPAL, EEFSEC,
RXYLT1, NUDT16L1, DIDO1, METTL3, WDR70, CFAP119, TMEM50A, NOTCH2NLA, TMEM44, HIRIP3, RPS21, TMCO6, DUT, PARS2, CUL5, ACTR6, YTHDC1, SSRP1, DFFB, ARHGAP44, LIM2, RPLP0, HEXIM1, NRBF2, CXXC1,
MBL2, PYCR2, BAZ2B, SLC25A37, LRRC41, EAPP, ZNF512B, ZNF736, SMG5, CUL1, POMGNT2, THEM6, PPP1CC, DHRS1, BAP1, NINJ1, MED27, KCTD2, MIGA2, TRAPPC6A, RNF138, CFAP99, ERRFI1, AP4S1, PAN3,
TUBB, PCYT2, ANKRD40, PRR7, USP2, RIDA, PKIB, TCP1, FNTB, TXNRD2, PEPD, BMAL1, SLC25A29, CAMLG, DNAAF11, CXXC5, CTR9, RNASET2, OIP5, VAC14, GOLT1A, CAMSAP1, DNAJC2, FBXO36, B3GALT6,
MRPS33, NUMB, H2BC15, IL1RN, FOXA2, DBF4B, MOGAT2, TMEM131, GATA6, NHERF1, LRRD1, VRK3, AGA, LONRF1, ATG14, PARPBP, PIMREG, ITGB5, EIF2D, ATP5PO, FAM241B, SS18L2, RLIM, LRRC46, DPAGT1,
GRHPR, LARS2, NVL, FKBP10, PTK2B, SOX6, CTNNB1, TECPR2, GPR35, ABI2, TXNDC17, CHLSN, SEC22A, ESPNL, SNX2, ZNF554, C5orf34, EXOSC1, SNTB2, SRSF3, PYURF, PDE8A, TRABD, SH3GLB2, PRC1,
RBM19, DNAJC11, GDF15, FOXD1, LEMD2, PDXK, DYRK1A, FAM107B, PCNX3, NOP53, CNOT12, OTX1, ZC3H10, NDC1, ARMC1, SLC22A11, SEC31A, MCMBP, ARL1, RNFT2, PTPN4, CASZ1, IQGAP3, ARHGEF39, ENO3,
HEXIM2, CTH, MSANTD2, MRPL49, TRPC4AP, STAT3, TMEM179B, SLC2A1, SIRT6, HDAC4, TLE6, GADD45GIP1, SDHC, MCRS1, MPND, DEPDC5, SACK1H, EED, GNB1, ZPR1, ZNF44, TYK2, SCP2, ZFP37, ENKUR,
NR2C2, PSMA4, COG5, ZNF581, NSA2, WSB1, GRN, LARP1B, SACM1L, CYTH2, USP39, MRPS12, CDK2AP2, PRKAR1A, PHF20, C19orf48P, TOP1, IL23A, ANKRD13A, NDUFS5, KCTD17, ZNF430, RPL30, ISLR2, ZNF227,
WWP2, DNAI1, SLC38A4, NOB1, LSM8, C12orf76, HIVEP2, SLC38A1, NAA20, RPL23A, RWDD2B, PLSCR4, LDLRAD4, EXOC7, DUSP1, SCMH1, PIH1D1, YBX3, CTIF, RANBP6, MRPS7, SMC5, SLBP, AAMP, SYNGAP1,
ECH1, UQCC4, BMF, RPF1, SPCS2, RIOK2, PRMT7, UBE2J2, FIG4, ZNF391, GPATCH11, SPMIP4, SGO1, DNAJB1, TIGD4, AJM1, GORASP1, SOCS2, NBPF11, BHLHE40, BBS5, UBIAD1, HERC4, ANO10, SNRNP70,
ASB7, TSG101, STEEP1, CEP104, SAMD3, COQ7, MEAK7, ZFP91, ATP9B, C6orf120, NDUFB3, CCDC174, ABHD8, ETF1, SNTA1, MBTPS2, SH3YL1, LARP1, PIH1D2, GARNL3, MED22, CLCC1, CLK3, PDS5A, KIF5C,
CALR, XRCC2, NBPF3, DTD2, MBOAT7, CYP4F12, OLIG2, PRR14L, SCRN3, DGKE, C19orf25, UBAP2, RBM48, R3HDM1, MASTL, ATL3, EML2, SNX33, PPP2R2A, RPL39, NEIL3, NOMO1, ADGRA3, NAALADL1, CLPX,
RAD18, IFT70A, PHF23, MKRN3, TCP11L1, RELL2, P3H4, TFEB, CCDC192, CNP, YLPM1, PEX5, FBXL9P, BDH1, KYAT3, DNM1L, BLM, AK9, PTP4A2, RANBP9, S100A16, DHRS4L2, SLAIN2, AK4, FBXL13,
MTMR2, ZBTB5, CHD9, GPALPP1, LENG8, FANCE, LRIG1, PITPNM1, HAL, MACF1, HMGB1, PABPC1, RBM8A, MDM2, SLC38A7, CASTOR1, ZNF449, VPS13A, BBIP1, ADGRL1, GOLM2, REST, ZER1, LTAP1, FAAP20,
ALDH3A2, RPS6KB1, MYDGF, CNOT8, XPO5, GINS3, KEAP1, HSPBP1, GREP1, STX10, TIMM21, FHIP1B, C15orf61, PPA1, ERI3, USP38, RBAK, NDFIP2, ACSF3, ALG6, TRAPPC12, KLF6, LRRCC1, ZFAND4, GFOD2,
TMEM161A, NOL4L, EBNA1BP2, RO60, BFSP1, SPATA7, NDUFB6, IDH1, ATP5MC3, NT5DC3, NSUN5, IFT56, TMEM35B, GCN1, SNRPB2, TEX22, EIF1AY, MAPK1, EIF4A3, ABCC2, RMDN2, USP3, SLC39A7, HSD11B1L, LIME1,
NDRG1, TOMM22, XRCC5, TAF1A, IP6K2, CEMP1, FBXL6, NDUFS6, FIS1, FEN1, OSBPL10, GON4L, SETD5, TMEM59, SUN1, ALDH4A1, CTSA, DSP, L3MBTL1, RFTN1, GEN1, GTPBP10, FAM81A, YPEL2, GARRE1,
WWOX, SMAP2, C6orf62, FAM228B, PRPF8, MBTPS1, USP36, CDC37L1, ZNF670, SNAP29, WDR48, EIPR1, VAMP7, TTC38, ERLEC1, UTP25, MDP1, CENPN, ADCK5, CEP290, GATA3, PSMD10, HPS5, HNRNPUL2-BSCL2, ZNF706,
PCK1, KRT18, KIF2A, SKA2, HAT1, GPT, PYM1, IFNAR2, PMEPA1, PCGF2, PDZD8, TM7SF3, GOLGA2, STK25, FAM174A, TRIM52, ETV1, ARL4C, HSD17B10, GOLGA5, GTF2F2, XPC, RAP2C, RBM22, CREB1,
NXF1, MPPE1, TPRN, JAG1, GABARAPL2, PRRC2C, KATNBL1, ZNF799, SERPINA5, SUDS3, TTLL1, EEF2K, PRELID1, MAFK, DDA1, QTRT1, TRIM16, HOXC5, AMACR, NUP42, RFC1, FBXO16, IGSF9B, DCAKD, TIMM23B,
PPIL2, FAM222B, FGFRL1, TNK2, CNOT10, HADHA, OPN3, NEMF, STXBP2, LDAF1, AKR1A1, ATG12, ZNF211, SACK1G, HYCC1, ORAI1, HNRNPA2B1, BTK, AP5S1, MVP, HSD11B2, FSD1L, ARFGAP3, BCAS2, SEMA4C,
PUM1, SRPRA, MSMP, DHDDS, PPP2R2D, MMAB, CCDC25, VTI1B, ELMO2, OXLD1, JARID2, FARSB, GLYCTK, TMEM184A, ZNF106, GRAMD4, SERPINB1, AP2B1, NR6A1, WDPCP, DTYMK, DDX18, ZNF775, RTN3, MTERF3,
CCDC183, UBAC1, CCNE2, OXCT1, PCCB, C8orf33, RPP40, TALDO1, CENPB, VPS35, TTC14, TEX14, MAP3K3, SRRT, SUGP1, PIF1, ZNF229, PANX1, CRYZL1, KIF23, RPL7A, ABRAXAS1, KAT7, DEXI, SMIM13,
VRK1, TMEM167B, SNAP23, MARF1, NUTM1, MRPL41, TMEM74, FASTKD5, INPP5A, TFB2M, SLC5A2, CELSR3, MACO1, PA2G4, RAB1B, RPL6, TET1, SLC25A3, MTARC1, YPEL3, RIBC1, TCTN3, RMDN3, ADAR, AFG1L,
C14orf119, WBP1L, SPAG5, DNAJA3, ULK4, ZHX1, IVD, ZRANB3, CSNK2A2, SKAP1, USE1, TUBGCP5, BLVRB, MEX3A, SBF2, HSPE1-MOB4, SMPD1, CUL9, ARL5B, FXYD6, EHD3, CHMP7, ZNF414, PCCA, MAP3K9,
CAMTA1, HMGN4, KLF16, MLLT10, DEPTOR, SPAG7, LUC7L2, PITPNA, ZNF776, PNPLA7, SLF1, NIF3L1, AK6, H2AC21, DCUN1D4, NKTR, HTD2, ST3GAL3, KBTBD2, SLC27A1, ORM2, ETAA1, ZNF460, KCTD15, GGNBP2,
COX14, ERCC3, KLHL42, TIMM17A, KANSL1, EMSY, TGIF1, ZNF71, COX7A2, WDR83, AFF1, MIS12, GFM1, MRPL16, ZNF418, ZNF267, GMNN, TMEM134, MOCOS, C1RL, AMBP, MDM4, RAB11FIP1, NUBP2, HPS1,
NRM, SEC22B, CCDC38, GABPA, SCARB1, CREBL2, BTN3A2, TMUB1, ZMYM6, URB2, RIPK1, FOXN2, BOLA3, IFNGR1, VOPP1, INPP5B, IKZF4, CGRRF1, CCDC61, CREB3L4, MRPL43, CFAP298-TCP10L, TSC1, UBE2B, NEURL2,
ATF7IP, CSGALNACT2, NKIRAS2, KBTBD7, TTC23, ZNF439, ITGB3BP, NOL8, ARHGAP33, SEL1L, CYGB, PPIG, RBL1, PRR3, ARID5A, TMEM101, AKIRIN2, CANX, RNF31, SLC75A1, SIVA1, THBS4, ZNG1B, ITGB1BP1, LIMS1,
AP1G1, FYN, UPF3A, AP1M1, SRD5A1, EXOC3L4, CAVIN2, TUBGCP3, TRIO, LRRC47, RRAGA, EIF3D, AGO3, FOXP4, GRB7, DYNLT2, SEC22C, C5orf15, YIF1A, IQCH, RCC2, MRPS23, ANKHD1-EIF4EBP3, RWDD2A, ZNF70,
LRP1B, C2CD5, TAF1B, TXNRD1, PIGC, ZMPSTE24, GUK1, RAD52, UQCR10, MYL12B, MCM9, POU2AF1, ATF6B, CWC25, MRPL9, SLC38A10, CXXC4, ZNF805, TSR2, LSM1, SLCO4A1, IQSEC1, MRPL12, NSMF, GYS1,
BCL2L2, THAP6, PRPF19, METTL13, KCTD3, ARHGEF25, CROT, SFRP4, ARK2N, DBX2, PAF1, BMERB1, DNAJC17, RBM7, KCTD13, TNFAIP1, MIB2, MAML3, CRYZ, LMCD1, RAB11A, TRIM46, UBL7, EFNA1, VNN3P,
TOMM6, CFAP210, DUSP10, UFL1, SEPTIN10, NOS3, ZNF26, ZSWIM4, UBAP1, CPOX, SMPD2, UTRN, NRN1, PPP2R1A, ISY1, TMX1, CHMP1B, BAX, ZNF615, LTO1, C1QL1, BICRAL, DGAT1, TRIP6, ZCWPW2,
PDCD6, ATP6V1H, BCL9L, FTSJ1, TMEM167A, ZNF395, MAP3K10, FDXACB1, MARVELD2, ZNF513, SIRT2, SOST, ZNF564, CYP46A1, SYT7, CSNK1G3, RABL2B, TMEM170A, HCFC1, FARS2, EPHA2, HLF, ALKBH8, PHF6, SNRNP48,
CLCN6, LYRM1, ULBP2, WDR45B, BTF3, AP4E1, UBE2R2, PPIH, CLASP1, DNAAF19, ARHGEF17, OS9, TARS3, CLDN6, MSTO1, DOK4, VAPA, DCUN1D3, BABAM2, UBE3A, CLINT1, MYL5, NAGA, KDM6B, COPG2,
MIER1, RIT1, RPS23, FGD4, TXNDC11, SLC37A3, WDR90, NINL, MDH2, FIGNL1, CLTB, ATP6V0A2, GPS2, SOCS5, EVI5L, MRPS25, RANBP3, STK16, MRPS18B, RINT1, AIDA, TGFBR2, MTHFS, LONP2, PDCD6IP,
GMPR2, SOCS1, FCHSD2, PLK4, HBS1L, UBE2F, PTK6, MYO9A, SDCBP, TCHP, ARHGAP4, AVPI1, SLC67A2, FAM111B, CYP20A1, EIF4B, MSL2, ARID5B, KLHL12, BET1, C16orf46, EIF4A1, SAT2, DPH1, PNRC2,
STC2, ASGR1, SNX12, UBLCP1, EZH1, GET1, SFR1, CDK8, PMS2, TIMM50, SNAPC2, YKT6, UQCC5, PIP4P2, L3MBTL2, JRK, SLC39A6, CMTR2, METTL5, MSL1, ZNF782, RFX5, RTF1, SLC35A2, KATNB1,
CDK9, CEP112, TMTC2, ZNF214, TJP3, CNGA4, ZNF300, RNASEH1, ADRM1, ACTR3B, DGAT2, DALRD3, SLC25A46, OGFOD1, PGAP1, TBCB, RRAS, CIC, CRELD2, TMCC2, ACTR2, PHLDA1, ASCC1, HK1, EXOSC4,
BYSL, SYVN1, PCYT1A, ATP5F1D, SELENOS, TIGD2, SMYD5, PDK1, TECPR1, CWF19L2, TTC1, SDE2, PTPDC1, MVD, STK17A, HAGH, ATOSB, ACOX1, MRTFA, ATP6V0C, ANTKMT, ADPRS, SLC39A11, RPP14, MRPS21,
ACAD11, RPL37, TMEM25, DHX37, CUTC, NDUFB5, MOGAT3, TSKU, DAPK3, CCDC124, KPNA7, REV3L, NRDE2, ZNF138, HIKESHI, TRAPPC8, ANKS6, PET117, CECR2, SCAI, MCM3, UMAD1, ANKHD1, CKAP2, GNL3,
CARHSP1, FNTA, GNA13, ART5, TTC27, RAP1GAP, RRBP1, CCDC59, FTSJ3, EEF1AKMT4-ECE2, CNOT11, MRPS15, CD82, MYBBP1A, UBR7, NDRG4, ATF7IP2, PIGW, HMGXB3, AKTIP, ZNF774, HIC1, PLPBP, GZF1, CEP20,
ZNF200, EIF3B, RNF14, ZNF205, CTNNBL1, WDR37, IGFBP1, DENND4B, SRSF11, ZNF329, UQCC6, TEAD4, LRRC8A, CSRNP2, BRD8, CLDND1, RPS26, PCGF1, TXNDC12, CHMP4B, GPR137C, GFER, OST4, TMEM185B, SF3B1,
PMM1, RHBDL1, PPP1R7, TMEM9B, PSMF1, DOLK, SPCS3, RARS2, EIF1B, FBXL3, CDKN1A, SLC30A6, KCTD21, B3GNT8, COPA, SAMM50, SLC4A7, CLTA, HYPK, DPH5, SLC1A5, ENO1, TACO1, RSU1, RNF181,
SLC2A4, FAM120B, H2AC12, ZNF582, TPM3, NDUFAF5, URM1, PCGF5, BIVM, RBM28, UVSSA, GM2A, LSM5, ENSA, ZBTB17, UBAC2, RPS14, LACTB2, KRT17, FH, HES4, AMMECR1L, STK33, PSMA2, TMX2,
C1orf122, NEIL1, EML6, C18orf32, UBE2D3, GPRC5A, DBF4, GK, TARS2, NLRX1, NIN, PFKM, FASTKD2, FAM3C, RPS25, DNAI4, MOB1A, UBAP2L, PTCD1, PER3, DAP3, ABCF2, ANAPC5, HERC3, OSBPL9,
KIF3A, LRRC28, SEC61B, TRAPPC2B, LYPLA2, KATNAL1, SHBG, ATRIP, NHERF2, ITGAE, COX6A1, SLC35E3, CEP250, TMEM242, PGM2, HDGFL2, CDKL2, MCTS1, ETFDH, TSEN54, MAP7, RHPN1, DIXDC1, SLTM, COQ6,
CAND1, ALDH18A1, EXO5, MIX23, SLC4A1AP, MINDY1, ECHDC1, WNK4, CKS2, ZNF485, NUFIP2, PACC1, HARS1, TBC1D25, PI4KA, SREBF1, URI1, CFAP20, NUBPL, RBBP6, ZNF845, ZC3H18, FZD1, SLC27A4, CRNKL1,
PXMP2, ZFP28, MOB3A, ACAA1, AHCYL1, LRWD1, PEX26, TCF19, VEGFB, MFN2, ZNF8, FBXO33, CETN2, GNA12, USP45, FRS3, WASF1, SVBP, CDK13, TTLL9, SPATA24, TOMM7, THAP1, TMEM256, PGS1,
ANKRD65, ENY2, ANKRD46, GTPBP2, BMP4, MIR9-1HG, STK4, CARS1, SYAP1, GEMIN8, TADA1, LANCL1, ZNF585A, SERPINE1, NCDN, CASP7, ITPRIPL2, KATNA1, CCDC30, C1orf52, DCAF11, FBXO24, SDHAF3, DTD1, ZNF556,
ABCA5, BRWD3, CTDP1, THAP5, SYS1-DBNDD2, BBS2, OSCP1, ZNF790, PLEKHB1, FEM1B, SPATA4, YJU2B, ERAP1, ATP8B2, ARFGEF2, PGAP4, HSPA5, CCNL1, ACTR5, SOD2, PRPF31, WDR73, ZNF428, STAT6, UBL5,
MAD1L1, DHPS, ZC3HC1, MCCC2, SH2B3, KATNIP, SGSM3, DNM1, ZNF653, DNAJC10, SUCLG1, PGK1, KSR1, ABCF3, ERCC5, TFRC, ACP2, PFKP, POLR2C, CLN5, FSD1, ARID3A, ATXN7L3, ZNFX1, FAM149B1,
YME1L1, ZNF468, SLC48A1, MPG, POLB, TMEM234, ZNF574, CCSAP, WDR18, BRD2, PPIF, AUNIP, CDC25C, HOXB9, RPL36, SMPD3, DGUOK, RABGAP1L, ZSCAN30, CD151, TMEM129, MKI67, CTNNAL1, ZNF540, HNRNPR,
ZNF780B, SORT1, PHF19, GLO1, APEH, NTAN1, PKIG, OSBPL3, ZSWIM7, ZGPAT, ZKSCAN5, SLC30A9, JUNB, ZNF419, SF3B4, TRAM2, NXT1, CCM2, RGL2, ZNRD2, CSTF3, MVK, INTU, ADAP2, DCAF16,
MLLT1, TIMCC, RNPEPL1, PARP1, NAGK, ARID2, XKR6, UNC93B1, ZNF197, ZBTB40, ARHGEF7, ATF3, SENP2, MTUS1, DOCK9, EIF1, C8orf76, LRRC8D, FTH1, ZNF704, PEX12, MRPL4, STYX, KLHL8, SNRNP27,
RRP12, GTPBP6, ELF2, SNAI2, NAT1, STAU1, SETMAR, GMPPA, HDGF, GMDS, FLYWCH1, NSMCE2, SLC39A10, CORO1C, HPCAL1, CWC27, C1orf87, YTHDF1, ISOC2, TAB3, HECTD1, RAD51AP2, RPL10, RPS7, NEK2,
ODAD1, ATP13A2, COPE, MRPL33, BLOC1S1, HUWE1, EIF3K, EDEM3, HMGN3, SYNJ2BP, LIMK2, DLC1, H2AZ2, MSANTD4, MTSS2, TTYH3, XPO4, DYNC2I1, MIS18A, MRPS34, OGFOD2, TACC3, CSK, P2RY6, TRAF4,
ZNF18, RPL9, BBS9, ARRDC3, ZNF19, POLR2B, NANP, KDM2B, CSE1L, CIPC, DEPDC1B, SAXO2, KCTD9, NRF1, BCR, MEF2B, HNRNPH2, THG1L, EOLA1, H2AC20, TMEM70, YES1, EPB41L1, ATXN10, TRMT10C,
TOM1, HOXD1, FDXR, PIGQ, APPBP2, IFT22, PABPN1, PIN1, TMEM126A, KBTBD3, TMEM53, WIPI1, SANBR, TMEM160, SCN8A, SNRPA, CASTOR3P, TIGAR, MYO15B, SGMS1, NCAPH2, GTPBP3, HES1, CCDC71, OFD1,
KANSL2, CDCA4, SPACA9, TEX2, ZNF221, RAB4B, SPPL2B, REPIN1, ST20, COQ9, RBM17, TF, TAP1, GUSB, KRT8, GPKOW, CLSPN, ADD3, ALAS1, COX16, VWA8, SEC24B, GART, ENOX2, ATM,
C11orf52, PALM2AKAP2, SYCE3, PLD1, ZNF879, HGH1, DNAAF9, RECQL5, SETD4, ZCCHC9, CDHR2, EPDR1, SNX11, KHSRP, C1orf50, NR4A1, PDZD11, SLC25A13, KRTCAP2, TMEM250, MSRA, CETN3, EIF5B, POLDIP3, ZFAND2B,
ELF1, OLFM2, NUDT22, PTBP2, SDR42E1, VMA22, ARTN, ZNF644, TRNP1, TTC23L, ZNF16, SAMD13, LSS, FLVCR1, CNPY4, NSRP1, GLDC, UTP3, C1GALT1C1L, CDC25B, MVB12A, RCE1, ZNF692, DPCD, RUVBL2,
CFAP96, LZTR1, SLC35A3, LTBP1, PLPP5, CEP128, GSS, PSMG4, STOML2, RAP1GAP2, RBFA, PDE10A, ERBIN, AXIN2, NAA38, LRRFIP2, DNAJC24, WIZ, PRH1, KHDC4, TSPAN9, ARHGAP26, ZNF234, ATP6V1A, PIK3C2A,
MMS22L, NFKBIL1, STX12, GUCD1, PARP6, MRPL44, TMEM183A, HIP1, TXNDC16, LRP3, ERMARD, VIL1, DESI1, FKBP15, ZFP91-CNTF, CDIN1, AMOTL2, ZNF69, COQ4, ERCC8, SYT3, SRSF7, UNC50, CSTF1, PPOX,
CENPC, COX17, CLIC4, ZBTB49, ILK, MAGOH, PDHA1, DLAT, UBXN1, PALS1, ANAPC15, PAIP2, MCM4, RPS27L, PLPP7, GTF3C3, NHLRC3, GAB1, TAF8, CNIH4, ATP5MF-PTCD1, RAP1GDS1, MYORG, NAP1L1, SYTL1,
MICOS10, KIAA1328, ATP6V0B, ZNF527, GAK, SDHAF2, MRPL18, DCTN5, DHX40, SNRPC, CENPT, OTUD4, VPS52, CCNY, NKAP, THAP10, C2orf76, ING2, ORC6, DHX30, DERL1, ZSCAN25, SUSD6, MFSD11, SP4,
PPFIA1, GDI2, KTI12, NAF1, FBXO44, YIF1B, SASS6, ZFAND6, ZNF235, SLC44A4, AACS, HMG20A, EXD3, PPP1R21, RAD23A, RAB19, ZNF43, ZNF583, PFDN4, HSCB, ZSWIM6, FAM89B, SGK3, DMXL1, PPP4C,
KIF18A, POLM, ATG4C, COA7, ING1, CEP85, NRBP1, MMP15, GBA1, DYRK3, POLI, VTI1A, ZNF195, DNAJC16, TSLIG3A, TC2N, ALKBH5, FGA, ATF5, FBXO41, MXI1, SLC36A1, PTPRM, MGRN1, EIF1AD,
RPS5, ZNF133, ZNF501, C8G, TSNAX, LPCAT4, EHD1, GCSH, TUT7, SGSH, SUPV3L1, ELP6, C2orf92, MST1, NCKAP5L, TBC1D31, CHRAC1, ATP6V0D1, SMPD4, AGBL5, DAB2IP, TTC19, FBXL14, KDM5B, SS18,
C1orf35, VPS18, TRIM69, NTHL1, HADHB, FDX1, SRR, ZFP82, FBH1, AQP7, AKR7A2, AKAP3, SLC25A36, FNDC3B, RBBP9, SULT1A2, SLC38A2, LRRC37A3, ZNF544, LNPEP, IVNS1ABP, ATF7, ITGA1, CAGE1, HOMER2,
ZNF148, DNAJC12, MED4, POLR2H, GATAD2B, MARCHF5, RTEL1, LRRC14, CCT7, SAMTOR, CLCN4, RAG1, ATAD3A, CENPU, HSPA14, M6PR, AP3M1, HSD17B6, C12orf43, ZNF875, PDSS2, MED28, DMTN, TXNDC5, TBCD,
GDF5, RP9, DCAF7, CHMP5, GRID2, PPP1R13L, FLNA, RRP8, PRPSAP2, BABAM1, VPS36, LYRM4, GINM1, GTF3C6, RABEPK, BUB3, ASF1A, RBBP5, APBB3, TFDP2, AIFM2, DCTN2, SPECC1, LSM4, FIBP
